GO term: antigen processing and presentation of exogenous peptide antigen via MHC class I
Species: Rattus norvegicus
Database: Gene Ontology annotations
Description: The process in which an antigen-presenting cell expresses a peptide antigen of exogenous origin on its cell surface in association with an MHC class I protein complex. The peptide antigen is typically, but not always, processed from a whole protein. Class I here refers to classical class I molecules.
Identifier: GO:0042590
Synonyms: antigen presentation, exogenous antigen via major histocompatibility complex class I; antigen presentation, exogenous antigen via MHC class I; exogenous peptide antigen processing and presentation via MHC class I
Parent terms: is a antigen processing and presentation of peptide antigen via MHC class I; is a antigen processing and presentation of exogenous peptide antigen
Child terms with annotated genes: antigen processing and presentation of exogenous peptide antigen via MHC class I, TAP-dependent (1)
Aspect: biological process
Evidence codes: IBA biological aspect of ancestor; IEA electronic annotation; ISO sequence orthology; ISS sequence or structural similarity

Genes annotated directly (6):
- Clec4a (C-type lectin domain family 4, member A): involved in, ISS
- Clec4a3 (C-type lectin domain family 4, member A3): involved in, ISO
- RT1-CE16 (RT1 class I, locus CE16): involved in, ISO
- Mfsd6 (major facilitator superfamily domain containing 6): acts upstream of or within, ISO | involved in, IBA
- Ifi30 (IFI30, lysosomal thiol reductase): involved in, ISS; IEA; ISO
- Mpeg1 (macrophage expressed 1): involved in, ISS; ISO

Genes annotated directly: acts upstream of or within, ISO (4):
- Fcer1g (Fc epsilon receptor Ig)
- Fcgr1a (Fc gamma receptor 1A)
- LOC134481532 (low affinity immunoglobulin gamma Fc region receptor III)
- Fcgr2a (Fc gamma receptor 2A)

Further genes annotated to more specific terms (1):
- Tapbp (TAP binding protein)
